# WAY-278447

Organism: Homo sapiens
Source: Probes & Drugs

Targets (4):
- HTT (huntingtin): biochemical pActivity 5.55
- LMNA (lamin A/C): biochemical pActivity 5.25
- MAPT (microtubule associated protein tau): biochemical pActivity 4.9
- RORC (RAR related orphan receptor C): biochemical pActivity 5.0
